cellular pigmentation
Danio rerio, ZFIN single-gene phenotypes, by affected structure or process

The deposition or aggregation of coloring matter in a cell.

Identifier: GO:0033059
Parent terms: is a cellular process; is a pigmentation
Child terms with annotated genes: cellular pigment accumulation (11); pigment granule organization (8); pigment granule localization (22)
Aspect: biological process

Genes whose perturbation gives this phenotype (21):
- bed: (process quality) bed<to240/to240> ZDB-PUB-970210-32
- dim: (process quality) dim<te214/te214> ZDB-PUB-970210-32
- eif3ba (eukaryotic translation initiation factor 3, subunit Ba): (decreased occurrence) eif3ba<la024215Tg/la024215Tg> ZDB-PUB-130710-52
- hei: (process quality) hei<tl225a/tl225a> ZDB-PUB-970210-32
- hoxa13a (homeobox A13a): (disrupted) WT + MO1-hoxa13a ZDB-PUB-090227-5
- lcl: (process quality) lcl<ta229d/ta229d> ZDB-PUB-970210-32
- led: (process quality) led<ts32/ts32> ZDB-PUB-970210-32
- mat: (process quality) mat<ti280/ti280> ZDB-PUB-970210-32
- mrd: (process quality) mrd<tv41/tv41> ZDB-PUB-970210-32; (process quality) mrd<tj204/tj204> ZDB-PUB-970210-32; (process quality) mrd<ta229c/ta229c> ZDB-PUB-970210-32; 4 more
- nkl: (process quality) nkl<tm40/tm40> ZDB-PUB-970210-32
- pew: (process quality) pew<tm79b/tm79b> ZDB-PUB-970210-32
- slc24a5 (solute carrier family 24 member 5): (process quality) slc24a5<tg271/tg271> ZDB-PUB-970210-32; (process quality) slc24a5<ty213/ty213> ZDB-PUB-970210-32
- slc45a2 (solute carrier family 45 member 2): (process quality) slc45a2<tf31/tf31> ZDB-PUB-970210-32; (process quality) slc45a2<ti9/ti9> ZDB-PUB-970210-32; (process quality) slc45a2<tj20e/tj20e> ZDB-PUB-970210-32; 3 more
- tnd: (process quality) tnd<tl33/tl33> ZDB-PUB-970210-32; (process quality) tnd<tf222c/tf222c> ZDB-PUB-970210-32
- tod: (process quality) tod<tz262a/tz262a> ZDB-PUB-970210-32
- tyr (tyrosinase): (process quality) tyr<to1/to1> ZDB-PUB-970210-32; (process quality) tyr<ty79/ty79> ZDB-PUB-970210-32; (process quality) tyr<tk20/tk20> ZDB-PUB-970210-32; 3 more
- unm_tg283c: (process quality) unm_tg283c<tg283c/tg283c> ZDB-PUB-970210-32
- unm_ti205: (process quality) unm_ti205<ti205/ti205> ZDB-PUB-970210-32
- unm_tw212c: (process quality) unm_tw212c<tw212c/tw212c> ZDB-PUB-970210-32
- unm_tz224: (process quality) unm_tz224<tz224/tz224> ZDB-PUB-970210-32
- unm_tz249: (process quality) unm_tz249<tz249/tz249> ZDB-PUB-970210-32

Further genes annotated to more specific terms (37):
fad bbs4 pdhb atp6ap1b creb3l2 mac atoh7 chm sum mlpha rab3ip zwa rax unm_tc327c inpp5b cdc42 ocrl rab11a inpp5e cct2 mkks pmela cep131 unm_tj218 crhb
pomca cfap418 arl6 fam kif3a hps4 exoc5 atp6v0d1 hps1 unm_tm97c pmelb drp
